# craniopharyngioma

Organism: Xenopus laevis
Source: Alliance of Genome Resources disease annotations
Evidence codes: IEA electronic annotation

A benign pituitary-region neoplasm that originates from Rathke's pouch. The two major histologic and clinical subtypes are adamantinous (or classical) craniopharyngioma and papillary craniopharyngioma. The adamantinous form presents in children and adolescents as an expanding cystic lesion in the pituitary region. The cystic cavity is filled with a black viscous substance and histologically the tumor is composed of adamantinomatous epithelium and areas of calcification and necrosis. Papillary craniopharyngiomas occur in adults, and histologically feature a squamous epithelium with papillations. (From Joynt, Clinical Neurology, 1998, Ch14, p50)

Associated genes (2):
- pdgfra.L (platelet derived growth factor receptor alpha L homeolog): marker via orthology, IEA based on PDGFRA (Hsa)
- pdgfra.S (platelet derived growth factor receptor alpha S homeolog): marker via orthology, IEA based on PDGFRA (Hsa)

Identifier: DOID:3840
Synonyms: adult craniopharyngioma; adult craniopharyngiomas; Child Craniopharyngioma; Child Craniopharyngiomas; Craniopharyngiomas; neoplasm of Rathke's pouch
Parent terms: is a central nervous system benign neoplasm; is a neuroectodermal tumor
